ATAD3B (Homo sapiens): relations recorded in curated interaction databases

ATAD3B interacts with ACE2 (BioGRID) [PMID 36057605]; AGO1 (IntAct) [PMID 17932509]; AGO3 (IntAct/BioGRID) [PMID 19167051]; AIFM1 (IntAct/BioGRID) [PMID 29568061, 34079125]; ANKRD55 (BioGRID) [PMID 31620119]; APOO (BioGRID) [PMID 32877691]; ARHGAP24 (BioGRID) [PMID 36168627]; ARMC5 (BioGRID) [PMID 35687106]; ATAD3A (IntAct) [PMID 22453275, 22664726]; ATG2A (IntAct) [PMID 31412244]; AURKA (BioGRID) [PMID 23443559]; AURKB (BioGRID) [PMID 31586073]; BAD (IntAct/BioGRID) [PMID 31980649]; BET1 (IntAct/BioGRID) [PMID 29568061]; BRAF (IntAct/BioGRID) [PMID 31980649]; BRD7 (BioGRID) [PMID 30940648]; BTF3 (BioGRID) [PMID 33644029]; CANX (IntAct/BioGRID) [PMID 29568061]; CCDC90B (BioGRID) [PMID 32877691]; CCNF (BioGRID) [PMID 36114006]; CD83 (BioGRID) [PMID 33961781]; CDC42 (BioGRID) [PMID 31871319]; CDK15 (IntAct/BioGRID) [PMID 23602568]; CFH (BioGRID) [PMID 34943047]; CFTR (IntAct) [PMID 36012204].
ATAD3B interacts with CHD3 (BioGRID) [PMID 28977666]; CHD4 (BioGRID) [PMID 28977666]; CIT (BioGRID) [PMID 31586073]; CLEC11A (BioGRID) [PMID 33961781]; COX14 (IntAct/BioGRID) [PMID 29568061]; COX15 (BioGRID) [PMID 32877691]; COX4I1 (IntAct/BioGRID) [PMID 29568061, 34079125]; CSNK2A2 (IntAct/BioGRID) [PMID 32707033, 35271311]; CUL3 (IntAct/BioGRID) [PMID 21145461]; CUL5 (IntAct/BioGRID) [PMID 21145461]; CYC1 (BioGRID) [PMID 26344197]; DAP3 (IntAct) [PMID 22453275]; DDR2 (IntAct/BioGRID) [PMID 35384245]; DDRGK1 (BioGRID) [PMID 32807901]; DHX30 (IntAct) [PMID 22453275]; DIABLO (BioGRID) [PMID 32877691]; DKK3 (BioGRID) [PMID 33961781]; DNAJA3 (IntAct) [PMID 22453275]; DNAJC30 (BioGRID) [PMID 33957083]; DOT1L (BioGRID) [PMID 35850772]; DPP4 (BioGRID) [PMID 34709727]; DVL2 (BioGRID) [PMID 31340145, 34299191, 36398662]; DYRK1A (IntAct/BioGRID) [PMID 32707033]; DYRK1B (IntAct/BioGRID) [PMID 23602568, 32707033]; ECSIT (IntAct/BioGRID) [PMID 24344204].
ATAD3B interacts with ECT2 (BioGRID) [PMID 31586073]; EGFR (IntAct/BioGRID) [PMID 24797263, 35384245]; EGLN3 (IntAct/BioGRID) [PMID 26972000]; EIF2B5 (BioGRID) [PMID 33961781]; EIF2S2 (BioGRID) [PMID 26344197]; EPRS1 (BioGRID) [PMID 26344197]; ERBB2 (IntAct/BioGRID) [PMID 35384245]; ESR2 (BioGRID) [PMID 29509190]; EXD2 (BioGRID) [PMID 32877691]; FASTKD2 (IntAct) [PMID 22453275]; FBXO25 (BioGRID) [PMID 20473970]; FBXO6 (BioGRID) [PMID 22268729]; FGFR2 (IntAct/BioGRID) [PMID 33961781, 35384245]; FGFR4 (IntAct/BioGRID) [PMID 35384245]; FLT4 (IntAct/BioGRID) [PMID 35384245]; FTSJ3 (BioGRID) [PMID 26344197]; FZR1 (BioGRID) [PMID 33306668]; GABRA1 (BioGRID) [PMID 36030824]; GADD45GIP1 (IntAct) [PMID 22453275]; GATA4 (BioGRID) [PMID 35182466]; GRWD1 (BioGRID) [PMID 29991511]; GTPBP10 (IntAct) [PMID 22453275]; HADHA (IntAct) [PMID 22453275]; HHIPL1 (BioGRID) [PMID 33961781]; HIF1AN (BioGRID) [PMID 26972000].
ATAD3B interacts with HNRNPL (BioGRID) [PMID 28611215]; HSPD1 (IntAct/BioGRID) [PMID 22664726, 29568061]; HTRA2 (IntAct/BioGRID) [PMID 31617661]; IMMP1L (IntAct/BioGRID) [PMID 31617661]; JUN (IntAct) [PMID 25609649]; KIAA1549 (BioGRID) [PMID 31980649]; KIF14 (BioGRID) [PMID 31586073]; KIF20A (BioGRID) [PMID 31586073]; KIF23 (BioGRID) [PMID 31586073]; KLF16 (IntAct/BioGRID) [PMID 35140242]; LACTB (IntAct/BioGRID) [PMID 31617661]; LGALS9 (BioGRID) [PMID 31995728]; LGR4 (BioGRID) [PMID 24639526]; LMBR1L (BioGRID) [PMID 31073040]; LMTK2 (IntAct/BioGRID) [PMID 35384245]; LRPPRC (IntAct) [PMID 22453275]; LRRK2 (IntAct) [PMID 31046837]; MAGEA3 (BioGRID) [PMID 31267705]; MAGEA9 (BioGRID) [PMID 33961781]; MAGEA9B (BioGRID) [PMID 33961781]; MAPK4 (IntAct/BioGRID) [PMID 32707033]; MAPK6 (IntAct/BioGRID) [PMID 32707033]; MATR3 (BioGRID) [PMID 29511296]; MCUB (BioGRID) [PMID 32877691]; MED13L (BioGRID) [PMID 24981860].
ATAD3B interacts with MED16 (BioGRID) [PMID 24981860]; MED18 (IntAct/BioGRID) [PMID 24981860]; MED21 (IntAct/BioGRID) [PMID 24981860]; MED7 (IntAct/BioGRID) [PMID 24981860]; MEN1 (BioGRID) [PMID 35850772]; MEPCE (BioGRID) [PMID 29845934]; METTL17 (BioGRID) [PMID 32877691]; MLH1 (BioGRID) [PMID 17148452]; MRPL1 (IntAct) [PMID 22453275]; MRPL11 (IntAct) [PMID 22453275]; MRPL13 (IntAct) [PMID 22453275]; MRPL15 (IntAct) [PMID 22453275]; MRPL16 (IntAct) [PMID 22453275]; MRPL19 (IntAct) [PMID 22453275]; MRPL21 (IntAct) [PMID 22453275]; MRPL22 (IntAct) [PMID 22453275]; MRPL28 (IntAct) [PMID 22453275]; MRPL3 (IntAct) [PMID 22453275]; MRPL37 (IntAct) [PMID 22453275]; MRPL38 (IntAct) [PMID 22453275]; MRPL39 (IntAct) [PMID 22453275]; MRPL4 (IntAct) [PMID 22453275]; MRPL40 (IntAct) [PMID 22453275]; MRPL44 (IntAct) [PMID 22453275]; MRPL45 (IntAct) [PMID 22453275].
ATAD3B interacts with MRPL46 (IntAct) [PMID 22453275]; MRPL47 (IntAct) [PMID 22453275]; MRPL58 (IntAct/BioGRID) [PMID 20186120]; MRPL9 (IntAct) [PMID 22453275]; MRPS10 (IntAct) [PMID 22453275]; MRPS15 (IntAct) [PMID 22453275]; MRPS22 (IntAct) [PMID 22453275]; MRPS23 (IntAct) [PMID 22453275]; MRPS25 (IntAct) [PMID 22453275]; MRPS26 (IntAct) [PMID 22453275]; MRPS27 (IntAct) [PMID 22453275]; MRPS30 (IntAct) [PMID 22453275]; MRPS31 (IntAct) [PMID 22453275]; MRPS34 (IntAct) [PMID 22453275]; MRPS35 (IntAct) [PMID 22453275]; MRPS5 (IntAct) [PMID 22453275]; MRPS7 (IntAct) [PMID 22453275]; MRPS9 (IntAct) [PMID 22453275]; MTCH1 (BioGRID) [PMID 32877691]; MTCH2 (BioGRID) [PMID 32877691]; MTF1 (BioGRID) [PMID 28416769]; MTG2 (BioGRID) [PMID 32877691]; MTNAP1 (BioGRID) [PMID 32877691]; MYC (IntAct/BioGRID) [PMID 21150319, 35013218]; MYCN (BioGRID) [PMID 35013218].
ATAD3B interacts with NDUFAF1 (IntAct/BioGRID) [PMID 24344204]; NEUROG3 (BioGRID) [PMID 33961781]; NF2 (BioGRID) [PMID 26549023]; NFKB1 (BioGRID) [PMID 27609421]; NFKB2 (BioGRID) [PMID 27609421]; NFX1 (BioGRID) [PMID 31059266]; NINL (BioGRID) [PMID 26485645]; NOP56 (BioGRID) [PMID 26344197]; NR3C1 (BioGRID) [PMID 31182584]; NTRK1 (IntAct/BioGRID) [PMID 25921289, 35384245]; NUAK1 (IntAct/BioGRID) [PMID 32707033]; OMA1 (IntAct/BioGRID) [PMID 31617661]; OXA1L (IntAct) [PMID 22453275]; PAGR1 (BioGRID) [PMID 23508102]; PARL (IntAct/BioGRID) [PMID 31617661]; PBXIP1 (BioGRID) [PMID 33961781]; PDGFRB (BioGRID) [PMID 35384245]; PDHA1 (IntAct/BioGRID) [PMID 29128334]; PHB2 (BioGRID) [PMID 26344197, 34079125]; PINK1 (BioGRID) [PMID 31300519]; PKN3 (IntAct/BioGRID) [PMID 32707033]; PLEKHA4 (BioGRID) [PMID 31091453]; PLGRKT (IntAct/BioGRID) [PMID 29568061]; PMPCA (BioGRID) [PMID 32877691]; PNKP (BioGRID) [PMID 17353931].
ATAD3B interacts with PNMA2 (BioGRID) [PMID 33961781]; POLG (IntAct) [PMID 22453275]; PPP2R1A (BioGRID) [PMID 26344197]; PPP2R2D (IntAct/BioGRID) [PMID 19156129, 28330616]; PPP4C (BioGRID) [PMID 19156129]; PRC1 (BioGRID) [PMID 31586073]; PRDM16 (BioGRID) [PMID 30462309]; PRKD3 (IntAct/BioGRID) [PMID 32707033]; PRKN (BioGRID) [PMID 24244333, 32929329, 35256949, 35509820]; PTCD3 (IntAct) [PMID 22453275]; RAB5IF (BioGRID) [PMID 17353931]; RC3H1 (BioGRID) [PMID 29395067]; RIPK4 (IntAct/BioGRID) [PMID 26972000]; RMC1 (IntAct/BioGRID) [PMID 33144569]; RNF43 (BioGRID) [PMID 35676246]; RPN1 (BioGRID) [PMID 26344197]; RYBP (IntAct) [PMID 34316702]; S100B (BioGRID) [PMID 33961781]; SCARB2 (IntAct/BioGRID) [PMID 30833792]; SCO1 (IntAct/BioGRID) [PMID 29568061]; SFXN1 (IntAct/BioGRID) [PMID 29568061, 34079125]; SHC1 (BioGRID) [PMID 19380743]; SKAP1 (BioGRID) [PMID 33961781]; SLC25A12 (BioGRID) [PMID 32877691]; SLC25A51 (BioGRID) [PMID 32877691].
ATAD3B interacts with SLX4 (BioGRID) [PMID 37071664]; SMAD2 (BioGRID) [PMID 18729074]; SNAI1 (BioGRID) [PMID 29331416]; SOAT1 (IntAct/BioGRID) [PMID 29128334]; SOX2 (BioGRID) [PMID 34732716]; SPDL1 (BioGRID) [PMID 30258100]; SPRTN (BioGRID) [PMID 33567341]; SQSTM1 (BioGRID) [PMID 30581152]; SRP68 (BioGRID) [PMID 26344197]; SRPK1 (IntAct/BioGRID) [PMID 32707033]; SRPK2 (IntAct/BioGRID) [PMID 32707033]; SRPK3 (IntAct/BioGRID) [PMID 32707033]; SSBP1 (IntAct) [PMID 22453275]; SSR1 (BioGRID) [PMID 26344197]; STAU1 (BioGRID) [PMID 36232890]; STK32C (IntAct/BioGRID) [PMID 32707033]; SURF1 (BioGRID) [PMID 32877691]; TBX5 (BioGRID) [PMID 35182466]; TFAM (IntAct) [PMID 22453275]; TFCP2 (BioGRID) [PMID 31501420]; TGOLN2 (IntAct/BioGRID) [PMID 29568061]; TIMM29 (BioGRID) [PMID 32877691]; TMPRSS4 (BioGRID) [PMID 34709727]; TNIP1 (BioGRID) [PMID 36898370]; TNIP2 (BioGRID) [PMID 27609421].
ATAD3B interacts with TP53 (IntAct) [PMID 22653443]; TRDN (BioGRID) [PMID 33961781]; TRIM66 (BioGRID) [PMID 31753913]; TUFM (BioGRID) [PMID 32877691]; TYRO3 (IntAct/BioGRID) [PMID 35384245]; UBC (BioGRID) [PMID 17550899]; UBE2O (BioGRID) [PMID 36273042]; UFL1 (BioGRID) [PMID 32807901]; ULK4 (IntAct/BioGRID) [PMID 32707033]; UQCRC1 (IntAct) [PMID 22453275]; USP11 (IntAct/BioGRID) [PMID 19615732]; USP20 (IntAct/BioGRID) [PMID 19615732]; VCP (BioGRID) [PMID 26344197]; VSIG4 (BioGRID) [PMID 33961781]; VWA8 (BioGRID) [PMID 32877691]; WDR5 (BioGRID) [PMID 33022573]; YAP1 (BioGRID) [PMID 31501420]; ZBTB2 (BioGRID) [PMID 33301849]; ZNF598 (BioGRID) [PMID 28685749]; ZNRD2 (BioGRID) [PMID 33961781]; ZRANB1 (BioGRID) [PMID 35944360].